Organism: Mus musculus
Source: miEAA, miRWalk GO mature

microRNAs (11):
mmu-miR-15a-5p, mmu-miR-17-5p, mmu-miR-23a-3p, mmu-miR-26b-5p, mmu-miR-297a-5p, mmu-miR-30e-5p, mmu-miR-340-5p, mmu-miR-362-5p, mmu-miR-425-5p, mmu-miR-451a, mmu-miR-7b-5p

microRNA set: GO0043027 cysteine type endopeptidase inhibitor activity involved in apoptotic process
